ZBTB16 (zinc finger and BTB domain containing 16)
Homo sapiens, ChIP-Atlas target genes

Method: ChIP-seq peaks within 1 kb of the transcription start site, averaged over public experiments; at most 1,000 genes are listed

Genes ranked by mean peak score (1000):
MTRNR2L2, MTRNR2L8, ERLIN2, DENR, SKA3, MRPL57, QRICH1, TUBGCP5, SLC25A11, RNF167, CDK12, ARF3, ERCC6L2, RPL12, LRSAM1, MAD1L1, ANKFY1, BTBD10, STXBP4, COX11, RPS19, CIC, ZBED11, STYXL1, NOP14,
GRK4, STRIP1, RPS11, NCAPG, PRDX1, AKAP11, UHRF2, PUF60, TMEM18, LAMP1, DRC4, PSMD5, BANP, CHAF1A, RGPD2, RGPD1, PTPN4, MAP2K2, NAA38, CYB5D1, PBLD, HNRNPH3, ERGIC2, ZZZ3, NCOA4,
ASXL1, MMS22L, MARCHF7, TMEM209, ASXL2, SMG5, IREB2, EIF5, LUC7L2, RBM15, TIPIN, MAPK14, MED1, CYRIB, SAMSN1, FAM124B, SLC15A4, RPL10A, NAA35, RFX1, CCT8, RPS6, GRB2, TTC23, LRRC28,
COQ9, CIAPIN1, WDR73, SRSF10, WDR77, COX7B, ATP5PB, PPP4R3B, DARS1, RFC5, USP54, SUPT5H, CUL3, HASPIN, THAP1, RPL27A, DCTN2, TAS1R1, NOL9, PXMP2, POLE, NOL11, RPL17-C18orf32, RPL17, SCAMP5,
RPS28, NDUFA7, SDE2, ECHS1, CFAP70, NUCB2, XPC, LSM3, TRAPPC2, OFD1, SPAG16, EGR1, STXBP5, CNOT1, ZNF317, MICOS10-NBL1, MICOS10, CDC5L, SEC22C, NKTR, C6orf89, FSIP1, RNF220, POLDIP3, PURA,
COASY, RC3H2, SUGP1, MAU2, SMIM10L1, PRH1-TAS2R14, SRCAP, LOC730183, VASP, SEC62, TMCO1, SHPRH, KBTBD6, YOD1, PIN1, MPND, TAOK1, UBE2D3, ANKRD13C, SPATC1, SPDL1, MATR3, BBX, CHURC1-FNTB, CHURC1,
LY96, EXOSC4, FAM135A, CEP350, CCNC, NANP, BMAL1, HSPA4, ABI1, ALOX5AP, SPC25, PTPRC, MAP3K7, COPB2, SLC25A4, LTV1, PHF12, RAB37, CAND1, CYB561, GPATCH3, ETFA, PGP, NSUN3, DHFR2,
RBPJ, NBN, BABAM1, RPS15, HSPH1, SMG7, CNP, UBR3, RPS6KA1, DNAJC27, CCDC77, P4HB, ZSWIM6, PAXBP1, SLC39A7, RXRB, CD48, NKG7, RPL26, GMPPA, EFHC1, GBA1, SNX16, MLKL, AHCTF1,
CPA3, LDLRAD4, INTS13, FGFR1OP2, SIPA1L1, RNF149, AP3M2, NPTN, DDHD2, ASH2L, RPL7A, MED22, ATF2, ZNF582, RNF166, PPP1R16B, CDC20, HSPE1-MOB4, HSPE1, HSPD1, SEPTIN7, ARHGAP25, CHCHD7, FERMT3, CENPC,
ZCCHC14, WDR27, C6orf120, VMAC, NDUFA11, CLEC12A, ZNF850, FLI1, MRPS7, GGA3, METTL16, KIAA1191, PRDM10, MARCHF2, TM6SF1, BUB1B, SPATC1L, GORASP2, ZNF420, JOSD2, SLC12A2, MTRNR2L9, EHD1, ZFC3H1, THAP2,
MAP10, GPBP1, EVI5L, SAXO1, RRAGA, TIPE1, SLC35B4, FASTKD2, RPS7, DBR1, CD200R1, ZNF346, IFRD1, HERC1, DUSP6, CWC25, TGOLN2, IKZF5, ACADSB, AGA, DHX37, ST3GAL5, SP2, RNPC3, MYO1G,
ARID4A, MICU2, MRPS18C, HELQ, MED14, ETF1, SLU7, ATF7-NPFF, ATF7, TMEM245, SLC25A25, NAIF1, SMNDC1, PFKFB2, KATNB1, SNRPC, NFYC, ANKRD22, GGH, CALR, CNPY2, MPC2, DCAF6, MBTPS1, SUV39H1,
NLK, CCER2, ZBTB2, NIBAN3, JUP, CPXM1, TTC32, DNAJA3, RELCH, RBM26, PIGN, C3orf86P, RASSF1, CLIC1, YIPF3, POLR1C, INKA2, GRWD1, DDX20, AKAP1, MAK16, ZNF77, LAPTM5, HSBP1, TAB3,
CFLAR, CCNT1, TRAF2, CHUK, TRIB1, CCNJ, C1orf74, CCDC88B, TMEM160, POLR2E, C5orf24, DNM2, ARHGAP4, SPN, ARAP1, MAP1LC3B2, SLC39A9, H2AZ2, ERH, ATP5F1B, SRP19, SDCBP2, RFX3, ZNF790, ZNF345,
TMEM94, ICMT, RBM42, NCDN, KIAA0319L, NAGA, HNRNPC, DOLPP1, NADK, TEPSIN, SEC63, RPS15A, NDUFAF8, LPXN, ETV1, SBNO2, USP53, DOCK8, ZNF566, NBEAL2, SMG6, FXYD2, RFC3, SNX5, MGME1,
GLCE, UBE2D2, GDI2, CSF3R, CNOT3, FAM76A, EIF4A3, IL3RA, CEP85L, FOXO3B, BZW1, PLOD2, RPS3A, FADD, CDIN1, ZNF44, POP7, RPL24, RAB33B, H2AC19, H2AC18, QPRT, ACTB, ORAI3, ARID5A,
SMC1A, RIBC1, TZMP1, MBNL1, STAU2, SF1, PLCXD2, ZNF614, RPL23A, PCMTD1, RGS18, OSBP, FAIM, KBTBD7, RMI1, HNRNPK, PSMD2, LTB4R, KHSRP, HSP90B1, ERICH6, CLPTM1, ZNF286A, LSM8, KPNA2,
MAP3K14, PRKACA, PPIL3, NIF3L1, BHLHE40, ZFYVE28, UPF3A, PPM1G, TADA3, ARPC4-TTLL3, ARPC4, ALKBH7, LST1, ZNF414, AGL, TSPAN32, C11orf21, TNFSF4, NUDT2, KIF24, KNL1, MPV17L2, LRCH4, FBXO24, PPP2R1A,
ITGAL, FBN1, METTL17, MAF1, ADNP, RCC1, TNFSF13B, ADAT1, MRPS18B, TSPYL1, TRPM2, DSE, TACC1, CREBZF, DUSP3, CFAP97D1, LIN7C, DFFA, NOP16, HIGD2A, PRPF4, CDC26, UMODL1, TBKBP1, RPS2,
TTC14, MRPL34, STIP1, PSD4, IQGAP2, ASPH, ZFP91, ICAM1, SKA2, PRR11, KIN, ATP5F1C, ZMYM3, PCYT1B, RRBP1, PIH1D1, NUMA1, LRTOMT, PARVB, RUMY3, TFRC, PPCDC, FDPS, DMXL1, SAP18,
NFATC3, RPP38, HINT2, GLRX5, MYEF2, CTXN2, TBC1D5, SMC1B, RIBC2, SMARCA2, TOP2A, ANAPC5, TCF19, PSMB2, CCHCR1, IKZF1, IFT74, CD2AP, CBX5, TAB2, FMC1-LUC7L2, FMC1, ARRDC4, VDAC3, KAZALD1,
COX7A2L, IFT46, RAB5B, FUBP1, DNAJB4, ANKHD1-EIF4EBP3, ANKHD1, KLHL6, LMNA, SMARCA5, PGK1, STX6, MZF1, TUBGCP6, ITGA2B, IMP3, STOM, RASGRP4, PDPR, NME1-NME2, NME1, NFX1, P2RY8, NRBF2, ARMC5,
YY1, VAV1, DZIP3, CIP2A, PSAT1, BPI, PES1, NRL, MRPL12, PTPN13, PPP1R12A, ZYG11A, ZNF574, PRSS57, CSDE1, GGNBP2, AGBL3, SREK1, THADA, EGR2, VPS13B, TFPT, PXMP4, PRPF31, PIBF1,
EIF2AK3, DIS3, PIGW, MYO19, LIN37, HDGFL2, DOCK10, ZSWIM4, VMP1, PTRH2, NKRF, MLC1, PTK2, VNN1, CCT5, ATPSCKMT, TRIAP1, SLC39A3, ARL6, CFAP144, ZNF687, PIP4P1, PDRG1, MOK, UBE2C,
FBH1, E2F3, ANKRD16, VGLL4, SMARCAL1, LGALS12, PLEKHG2, RAB1B, MRE11, ANKRD49, PROSER3, HSPB6, CNPY3, TFAP4, DRG1, SLC25A26, VIPAS39, HHEX, AHSA1, ZKSCAN2, TPM3, SPATA33, ZNF829, ZNF691, ZNF568,
ZNF555, PTPN7, MTMR12, ZBBX, SP1, MTFR1L, KAT6B, GSK3B, NPM1, FKBP5, ESCO2, TBL1X, PPP1R42, CLP1, AURKAIP1, TLR9, SPDYC, LIMS1, LGALS2, FRYL, NPRL3, MTRF1L, HMGCS1, RAB3A, PLEK,
NBPF11, WDR6, GGA1, XAB2, USP3, POLRMT, MOB1A, CENPA, RUFY3, CYB561D1, COQ7, STAP1, MICAL1, ZSWIM1, TAL1, LENG1, LSM14A, HBP1, DNTTIP2, RASAL3, DPP9, SLC13A3, SLA, RASGRP2, SLC26A11,
SGSH, MFSD8, FOXN3, ABHD18, TRMT61B, ZNF827, PJA2, CUL5, CFAP418, CDK2AP1, WASHC4, RAMAC, IFI16, FYN, SPRTN, MCL1, EXOC8, DPY19L4, CYTH2, TAF1D, SLC25A42, EIF4A1, BKGD, SGTA, THTPA,
KPNB1, ZNF219, RAPGEF6, PSMB6, NGDN, EAF2, ATP2A3, ARMC1, ACTL6A, MORN4, CHCHD6, MTHFD1, TMEM183A, TEDC1, TBC1D10C, EIF1AD, EFCAB12, BANF1, ZNF787, DYNLT4, MX2, LBR, BTBD19, STK38L, COPS7B,
USP47, TRABD, STAT3, HOMEZ, CCNL2, WDR44, GHRL, CHCHD2, AK2, TOM1L2, NDUFAF4, KLHL32, DRC3, ZDHHC5, SMC4, RHOH, PRMT1, NUMB, IFT80, TDRKH, PHF5A, ACO2, COPS3, YES1, CHD6,
SRSF5, SLX4IP, RBM4B, EMD, AKR1E2, ATP2C1, ZNF548, NBPF12, DYNC2LI1, MRPS14, ZSWIM3, ACOT8, TTC3, SETDB2, PIGP, FNTA, CAB39L, ILF2, EXOSC10, ARHGDIB, LPAR5, MRTFB, BCAS3, TEX9, PRR14,
NSFL1C, NUCLEOLIN, ATP5MC1, SRGAP2B, PRKAR1A, INTS9, HMBOX1, RUMY4, KCNIP1, BCAR3, TATDN1, RETN, PLEC, NDUFB9, MRTFA, KCNAB2, SCML4, PTPRG, KIF1B, GMFG, CNEP1R1, AIF1, ZNF136, FOXJ1, RAC2,
OGFRL1, MILR1, CAMK2D, ANKRD54, THOC5, GID8, EIF4A2, DIDO1, CD22, BDP1, WASHC5, SLFN14, NSMCE2, INTS4, INPP5D, SPATA13, SNRPB2, PHPT1, NFKBID, HCST, EXO5, CD38, BCLAF1, SRRT, ITGAM,
NCF2, LILRA2, GPR108, GCSAML, FLAD1, RPS6KC1, NEK10, LZTFL1, JMJD1C, ELMO1, WBP1, TMC8, RAB44, ZNF839, UNG, SLC25A23, PIGV, TMEM127, SATB1, POLR2K, PAIP2B, MAGOHB, CIAO1, ATAD3A, ATAD2,
PHAF1, ARHGAP45, ZCCHC24, PDE12, WASHC2A, VIRMA, TCTN1, PWWP2A, POLR3E, H2BC18, FKBPL, ENSA, ANAPC4, RPGRIP1L, RAP1GAP2, NMRAL1, HMOX2, FTO, ANPEP, ANKRD39, TANGO2, SF3B6, P2RX1, IMPA1, FAM228B,
COQ8A, ARVCF, VPREB1, PPEF1, EP400, ALOXE3, TTC23L, SLX1B, SLX1A, BOLA2B, BOLA2, TUBB4B, TOM1, SBNO1, PRMT5, PHF19, HNRNPA1, C20orf203, BOLA2-SMG1P6, GOT1, BIRC3, ZNF570, ZNF569, ZBTB20, TMEM208,
FBXL9P, LOC388282, FAAP24, CEP89, ARHGAP15, TROAP, PPOX, MPG, CREBRF, ABCC10, ZBTB45, TXNDC9, POLR2B, NOA1, MED6, LMBR1, KLHL12, EIF5B, ZWILCH, RPL4, DSCC1, AFF4, TMPO, RICTOR, RFFL,
TTBK2, TARDBP, PABPN1, ITGA4, INO80, CENPB, CDC25B, ATXN1, ACVR2A, TRAF3IP3, TMEM123, PSIP1, PRDM4, NEK6, DDX19A, CYLD, CFAP53, ZNG1E, TMF1, ST3GAL6, NEDD9, ARL17B, ARL17A, ARHGAP24, PRTG,
FBXO33, CHIC2, CASP8, C12orf75, GPR19, COX16, CSF2RA, CD1A, MAP9, KIF18B, GALNT3, TLX2, SPAG7, SMDT1, OSM, HNRNPL, BRF2, ZFYVE21, XRCC3, ITFG2, ASNSD1, ASDURF, ANP32E, PRKCE, KIFBP,
JPT1, CEP120, RRM1, ZGRF1, WDR59, SPTLC1, SHC1, LARP7, H6PD, CKS1B, AP1G1, DENND4B, USPL1, SHKBP1, ICAM2, HMGB1, FDFT1, AIG1, PPP1R2, NSUN6, KANSL1, ITGB3BP, H2BC21, H2AC20, EFCAB7
